auditory receptor cell stereocilium organization
Homo sapiens, Gene Ontology annotations

A process that is carried out at the cellular level which results in the assembly, arrangement of constituent parts, or disassembly of a stereocilium. A stereocilium is an actin-based protrusion from the apical surface of auditory hair cells.

Identifier: GO:0060088
Synonyms: auditory receptor cell stereocilium organisation
Parent terms: is a inner ear receptor cell stereocilium organization; part of auditory receptor cell morphogenesis
Aspect: biological process
Evidence codes: IBA biological aspect of ancestor; IEA electronic annotation; ISS sequence or structural similarity

Genes annotated directly (10):
- MYO3B (myosin IIIB): involved in, IEA
- TPRN (taperin): involved in, IBA
- SOD1 (superoxide dismutase 1): involved in, ISS
- WHRN (whirlin): involved in, IBA
- PLS1 (plastin 1): involved in, ISS; IEA
- CLRN2 (clarin 2): involved in, ISS; IEA
- REST (RE1 silencing transcription factor): involved in, ISS
- PDZD7 (PDZ domain containing 7): acts upstream of or within, ISS | involved in, IBA
- ANKRD24 (ankyrin repeat domain 24): involved in, ISS; IEA
- STRC (stereocilin): involved in, ISS
